Organism: Homo sapiens
Source: Harmonizome dataset DisGeNET Gene-Disease Associations
Set type: disease
Association: gene-disease associations curated from genetic association studies
Measurement: genetic association by data aggregation from genome-wide association and other genetic association studies

Genes (139):
NDUFB2, ARG1, COX8A, NBEAL2, HPGDS, CHP1, NOS2, SST, FUZ, SYTL1, HLA-DQB1, IL7, STAT6, THBS2, NXT1, CTSB, STAT3, IFNA1, ENTPD1, PDE4A, TACR1, TXN, LGALS3, SUCO, IL17A,
PLAU, IL22, MICA, IL5, CTSD, CD38, CCR5, IL21, IL4R, HMGB1, TNFRSF1A, CXCR5, STH, CDKN2A, DHODH, SMAD7, CTLA4, FCER2, TXNRD3, GOT2, CCL24, IL10, PCNA, SPP1, ACHE,
HLA-A, POMC, RARA, RAB40B, SERPINE1, SOD1, DLGAP5, IFNG, PLG, BCL2, GSTK1, CCL7, ERBB2, SELENOT, TP53, ITGA2B, CD63, PC, CDKN2B, RRBP1, GSTM2, CDK2, TIMP3, MBL2, EGFR,
CA1, IL9, THRB, COLEC11, IFNA13, PPIA, GSTM1, DCTN3, LEP, HSPA14, TNF, IL13, SFXN1, LAMP3, ABO, MEFV, MMP2, MRPL28, ITGB2, F3, GAPDH, HSPD1, CD44, RASSF1, PRDX1,
IL4, SPARC, PDCD1, DYNC1H1, SERPINC1, MMP9, RAD23B, BATF3, MTA1, HSPA4, TXNIP, HDAC8, CETP, PDCD10, C2, VEGFA, LILRB2, SUB1, BCR, HLA-DRB1, LYPD5, CD28, FBRS, F8, FCN2,
IL33, ICOS, SLCO6A1, HLA-DPA1, STOML1, IL23R, PHB2, NAT2, LSAMP, NLRP3, TNFRSF18, IL4I1, CD86, APOE

Gene set: Schistosomiasis
A parasitic helminthiasis infectious disease that involves infection of the intestine, urinary tract, skin, liver and spleen caused by multiple species of the trematode fluke of the genus Schistosoma. The symptoms include fever, chills, nausea, abdominal pain, diarrhea, malaise, myalgia, liver and spleen enlargement, rash and hematuria. (Human Disease Ontology, DOID_1395)
Link: https://www.disgenet.org/browser/0/1/0/C0036323
